16093247-Table2
Homo sapiens, Harmonizome dataset GeneSigDB Published Gene Signatures

Study: PMID:16093247
Link: http://genesigdb.org/genesigdb/signaturedetail.jsp?signatureId=16093247-Table2
Set type: PubMedID
Association: gene-PubMedID associations by PubMedID of publication reporting gene signature
Measurement: association by data aggregation

Genes (37):
- CXCL6 (C-X-C motif chemokine ligand 6)
- EDN1 (endothelin 1)
- FBN2 (fibrillin 2)
- FAM107A (family with sequence similarity 107 member A)
- S100A8 (S100 calcium binding protein A8)
- MAL (mal, T cell differentiation protein (MAL blood group))
- CXCL3 (C-X-C motif chemokine ligand 3)
- LGR5 (leucine rich repeat containing G protein-coupled receptor 5)
- CD40 (CD40 molecule)
- CXCL8 (C-X-C motif chemokine ligand 8)
- LTBP1 (latent transforming growth factor beta binding protein 1)
- LCN2 (lipocalin 2)
- KRT23 (keratin 23)
- FAS (Fas cell surface death receptor)
- SERPINA1 (serpin family A member 1)
- ADCY9 (adenylate cyclase 9)
- LRRC23 (leucine rich repeat containing 23)
- STXBP6 (syntaxin binding protein 6)
- CCL20 (C-C motif chemokine ligand 20)
- NEDD9 (neural precursor cell expressed, developmentally down-regulated 9)
- PXDC1 (PX domain containing 1)
- RGCC (regulator of cell cycle)
- IFITM1 (interferon induced transmembrane protein 1)
- VTCN1 (V-set domain containing T cell activation inhibitor 1)
- S100A9 (S100 calcium binding protein A9)
- NKX2-1 (NK2 homeobox 1)
- IRF8 (interferon regulatory factor 8)
- PDE9A (phosphodiesterase 9A)
- GDPD5 (glycerophosphodiester phosphodiesterase domain containing 5)
- RNF144A (ring finger protein 144A)
- KLF4 (KLF transcription factor 4)
- ANKRD2 (ankyrin repeat domain 2)
- P3H2 (prolyl 3-hydroxylase 2)
- CXCL2 (C-X-C motif chemokine ligand 2)
- IL6 (interleukin 6)
- TMEM100 (transmembrane protein 100)
- OLFML2A (olfactomedin like 2A)
